U2-type spliceosomal complex
Homo sapiens, Enrichr library Jensen COMPARTMENTS

Set type: proteins located in a subcellular compartment
Resource: http://compartments.jensenlab.org/

Genes (29):
PRPF39, LUC7L2, SF3B6, SF3A2, SNRPB, U2AF2, RNF113A, CWC22, SNRNP70, SNRNP35, SNRPD3, SNRPC, LUC7L, GCFC2, SF3B1, SF3B2, SNRPG, PRPF40A, RBM22, PRPF18, SNRPD1, SNRPN, SF3A1, PRPF31, RNF113B,
PRPF40B, TFIP11, LSM7, HTATSF1
